# anxiety disorder

Organism: Xenopus laevis
Source: Alliance of Genome Resources disease annotations
Evidence codes: IEA electronic annotation

A cognitive disorder that involves an excessive, irrational dread of everyday situations.

Associated genes (31):
- gad1.2.L (glutamate decarboxylase 1 (brain, 67kDa), gene 2 L homeolog): implicated via orthology, IEA based on GAD1 (Hsa)
- npy.S (neuropeptide Y S homeolog): implicated via orthology, IEA based on NPY (Hsa)
- sat1.S (spermidine/spermine N1-acetyltransferase 1 S homeolog): implicated via orthology, IEA based on SAT1 (Hsa)
- tph2.L (tryptophan hydroxylase 2 L homeolog): implicated via orthology, IEA based on TPH2 (Hsa)
- gad1.2.S (glutamate decarboxylase 1 (brain, 67kDa), gene 2 S homeolog): implicated via orthology, IEA based on GAD1 (Hsa)
- ctnnd2.L (catenin delta 2 L homeolog): implicated via orthology, IEA based on CTNND2 (Hsa)
- fntb.L (farnesyltransferase, CAAX box, subunit beta L homeolog): implicated via orthology, IEA based on FNTB (Hsa)
- fntb.S (farnesyltransferase, CAAX box, subunit beta S homeolog): implicated via orthology, IEA based on FNTB (Hsa)
- crhbp.L (corticotropin releasing hormone binding protein L homeolog): implicated via orthology, IEA based on CRHBP (Hsa)
- slc6a4l.S (solute carrier family 6 (neurotransmitter transporter), member 4 like S homeolog): implicated via orthology, IEA based on SLC6A4 (Hsa)
- gad1.S (glutamate decarboxylase 1 S homeolog): implicated via orthology, IEA based on GAD1 (Hsa)
- manea.L (mannosidase, endo-alpha L homeolog): implicated via orthology, IEA based on MANEA (Hsa)
- gdnf.L (glial cell derived neurotrophic factor L homeolog): implicated via orthology, IEA based on GDNF (Hsa)
- htr1a.L (5-hydroxytryptamine (serotonin) receptor 1A, G protein-coupled L homeolog): implicated via orthology, IEA based on HTR1A (Hsa)
- crp.4.L (C-reactive protein, pentraxin-related, gene 4 L homeolog): marker via orthology, IEA based on CRP (Hsa)
- crp.2.S (C-reactive protein, pentraxin-related, gene 2 S homeolog): marker via orthology, IEA based on CRP (Hsa)
- sat1.L (spermidine/spermine N1-acetyltransferase 1 L homeolog): implicated via orthology, IEA based on SAT1 (Hsa)
- gad1.L (glutamate decarboxylase 1 L homeolog): implicated via orthology, IEA based on GAD1 (Hsa)
- slc6a4.L (solute carrier family 6 (neurotransmitter transporter), member 4 L homeolog): implicated via orthology, IEA based on SLC6A4 (Hsa)
- slc6a4.S (solute carrier family 6 (neurotransmitter transporter), member 4 S homeolog): implicated via orthology, IEA based on SLC6A4 (Hsa)
- npy.L (neuropeptide Y L homeolog): implicated via orthology, IEA based on NPY (Hsa)
- drd2.L (dopamine receptor D2 L homeolog): implicated via orthology, IEA based on DRD2 (Hsa)
- crp.2.L (C-reactive protein, pentraxin-related, gene 2 L homeolog): marker via orthology, IEA based on CRP (Hsa)
- gdnf.S (glial cell derived neurotrophic factor S homeolog): implicated via orthology, IEA based on GDNF (Hsa)
- slc6a4l.L (solute carrier family 6 (neurotransmitter transporter), member 4 like L homeolog): implicated via orthology, IEA based on SLC6A4 (Hsa)
- sms.L (spermine synthase L homeolog): implicated via orthology, IEA based on SMS (Hsa)
- tph2.S (tryptophan hydroxylase 2 S homeolog): implicated via orthology, IEA based on TPH2 (Hsa)
- htr1a.S (5-hydroxytryptamine (serotonin) receptor 1A, G protein-coupled S homeolog): implicated via orthology, IEA based on HTR1A (Hsa)
- drd2.S (dopamine receptor D2 S homeolog): implicated via orthology, IEA based on DRD2 (Hsa)
- crhbp.S (corticotropin releasing hormone binding protein S homeolog): implicated via orthology, IEA based on CRHBP (Hsa)
- crp.L (C-reactive protein, pentraxin-related L homeolog): marker via orthology, IEA based on CRP (Hsa)

Further genes annotated to more specific terms (39):
ank3.L, ank3.S, bdnf.L, bdnf.S, cckbr.L, cckbr.S, cntnap2.L, cntnap2.S, comt.2.S, comt.L, comt.S, crh.L, crh.S, dbh.L, dbh.S, gnas.L, gnas.S, gnb3.L, gnb3.S, gper1.L, gper1.S, hras.L, hspa5.L, hspa5.S, htr1b.L,
htr1b.S, htr2a.L, htr2a.S, maoa.L, maoa.S, mbl2.L, med12.L, nppb.L, nppb.S, nps.L, npsr1.L, oprm1.L, oprm1.S, slc6a2.S

Identifier: DOID:2030
Synonyms: anxiety; anxiety disorders; anxiety neuroses; anxiety state; neurotic anxiety state
Parent terms: is a cognitive disorder
Child terms with annotated genes: obsessive-compulsive disorder (12); neurocirculatory asthenia (11); generalized anxiety disorder (8); post-traumatic stress disorder (6); phobic disorder (4); panic disorder (14); acute stress disorder (10)
